# protein-containing complex

Organism: Homo sapiens
Source: miEAA, miRPathDB GO Cellular component mature

microRNAs (145):
hsa-let-7a-2-3p, hsa-let-7a-5p, hsa-let-7b-5p, hsa-let-7c-3p, hsa-let-7c-5p, hsa-let-7e-5p, hsa-let-7g-3p, hsa-miR-1-3p, hsa-miR-100-5p, hsa-miR-101-3p, hsa-miR-103a-3p, hsa-miR-106b-5p, hsa-miR-107, hsa-miR-10a-5p, hsa-miR-1180-3p, hsa-miR-1226-3p, hsa-miR-1229-3p, hsa-miR-125b-5p, hsa-miR-126-3p, hsa-miR-1260b, hsa-miR-1276, hsa-miR-1296-5p, hsa-miR-1301-3p, hsa-miR-130a-3p, hsa-miR-130b-3p,
hsa-miR-133b, hsa-miR-138-5p, hsa-miR-139-5p, hsa-miR-141-3p, hsa-miR-145-5p, hsa-miR-148a-3p, hsa-miR-149-5p, hsa-miR-155-5p, hsa-miR-15a-5p, hsa-miR-15b-5p, hsa-miR-16-5p, hsa-miR-17-3p, hsa-miR-17-5p, hsa-miR-181b-5p, hsa-miR-182-5p, hsa-miR-183-5p, hsa-miR-185-5p, hsa-miR-186-5p, hsa-miR-18a-3p, hsa-miR-18a-5p, hsa-miR-18b-5p, hsa-miR-193b-3p, hsa-miR-195-5p, hsa-miR-196a-5p, hsa-miR-196b-5p,
hsa-miR-199a-5p, hsa-miR-19b-3p, hsa-miR-200a-3p, hsa-miR-200b-3p, hsa-miR-200c-3p, hsa-miR-205-5p, hsa-miR-2052, hsa-miR-206, hsa-miR-20a-5p, hsa-miR-21-5p, hsa-miR-2110, hsa-miR-218-5p, hsa-miR-22-3p, hsa-miR-221-3p, hsa-miR-222-3p, hsa-miR-223-3p, hsa-miR-23b-3p, hsa-miR-25-3p, hsa-miR-26a-5p, hsa-miR-26b-5p, hsa-miR-27a-3p, hsa-miR-27b-3p, hsa-miR-296-3p, hsa-miR-29a-3p, hsa-miR-29b-3p,
hsa-miR-301b-3p, hsa-miR-30a-5p, hsa-miR-30b-5p, hsa-miR-30c-5p, hsa-miR-30d-5p, hsa-miR-30e-5p, hsa-miR-31-3p, hsa-miR-31-5p, hsa-miR-3148, hsa-miR-3153, hsa-miR-320e, hsa-miR-324-3p, hsa-miR-324-5p, hsa-miR-326, hsa-miR-328-3p, hsa-miR-331-3p, hsa-miR-33a-3p, hsa-miR-342-3p, hsa-miR-34a-5p, hsa-miR-34c-5p, hsa-miR-371b-3p, hsa-miR-378a-3p, hsa-miR-421, hsa-miR-423-3p, hsa-miR-423-5p,
hsa-miR-424-5p, hsa-miR-4278, hsa-miR-4668-5p, hsa-miR-4709-3p, hsa-miR-4723-5p, hsa-miR-484, hsa-miR-494-3p, hsa-miR-497-5p, hsa-miR-503-5p, hsa-miR-505-5p, hsa-miR-524-5p, hsa-miR-541-5p, hsa-miR-548c-3p, hsa-miR-548n, hsa-miR-582-5p, hsa-miR-615-3p, hsa-miR-625-5p, hsa-miR-628-3p, hsa-miR-651-3p, hsa-miR-652-3p, hsa-miR-6731-5p, hsa-miR-6732-5p, hsa-miR-6733-5p, hsa-miR-6739-5p, hsa-miR-6750-5p,
hsa-miR-6782-5p, hsa-miR-6822-3p, hsa-miR-6822-5p, hsa-miR-6838-5p, hsa-miR-6870-5p, hsa-miR-6878-5p, hsa-miR-7111-5p, hsa-miR-744-5p, hsa-miR-760, hsa-miR-8085, hsa-miR-877-3p, hsa-miR-877-5p, hsa-miR-92a-1-5p, hsa-miR-92a-3p, hsa-miR-92b-3p, hsa-miR-93-3p, hsa-miR-93-5p, hsa-miR-935, hsa-miR-99a-5p, hsa-miR-99b-3p
